Organism: Saccharomyces cerevisiae
Source: YeastEnrichr library PPI Hubs BioGRID 2018
Set type: interaction partners of the named gene

Genes (122):
SEC61, SDD3, SBP1, TOM1, SEC18, STS1, TEF1, RVB1, UMP1, SSE1, RPN5, URN1, RPT2, DOA4, SEC26, TFB2, SEM1, CTR9, DSK2, PRE1, MLP2, HOG1, SEC62, AIM4, NOB1,
UBA1, SSB2, HHT1, RPN8, CDC23, RRI2, KAR2, HHT2, GAL4, CDC16, UBQLN1, RPN12, SBH1, PNG1, HSM3, RPT6, VAM6, PRE8, YOS9, RPS0B, SCL1, ESC1, SPT21, RPC82, WSS1,
PSMD5, RPN13, SSM4, RPN1, ESA1, NAB2, RPN3, PRE3, CDC6, UBP3, RPT3, SSA2, HSP104, UBC, TIF4631, RPN4, UBP6, PAF1, CUE5, RPN2, EST1, PRE6, LEO1, PUP2, SEC72,
CIC1, CKS1, UBX4, ARO1, RPT5, SSA1, SEC63, PUP1, CRM1, UBR1, NAS6, RPN6, VMA13, RPN10, RPT4, CCT4, CLB2, ATG12, RAD23B, SSS1, HMG2, RPN9, SPT15, CDC5, PSA1,
CSE4, RTF1, RPN11, CDC31, MMS22, INO80, BUD32, RPN14, CDC28, CDC48, RAD23, NAS2, GIS2, ECM29, RPN7, ESP1, PHO4, HRD1, PRE10, RVB2, UBI4, CUE1

Gene list: RPT1
